mitotic chromosome condensation
Candidozyma auris, Gene Ontology annotations

The cell cycle process in which chromatin structure is compacted prior to and during mitosis in eukaryotic cells.

Identifier: GO:0007076
Parent terms: is a chromosome condensation; is a mitotic cell cycle process; part of mitotic sister chromatid segregation
Aspect: biological process
Evidence codes: IEA electronic annotation

Genes annotated directly (3):
- B9J08_001654: acts upstream of or within, IEA
- B9J08_002521: acts upstream of or within, IEA
- B9J08_005144: acts upstream of or within, IEA
